ATAD2
Homo sapiens, miEAA, miRTarBase mature

microRNAs (35):
- hsa-miR-106a-5p
- hsa-miR-106b-5p
- hsa-miR-17-3p
- hsa-miR-17-5p
- hsa-miR-192-5p
- hsa-miR-193b-3p
- hsa-miR-20a-5p
- hsa-miR-20b-5p
- hsa-miR-215-5p
- hsa-miR-302a-3p
- hsa-miR-302b-3p
- hsa-miR-302c-3p
- hsa-miR-302d-3p
- hsa-miR-302e
- hsa-miR-3163
- hsa-miR-372-3p
- hsa-miR-373-3p
- hsa-miR-374c-5p
- hsa-miR-4282
- hsa-miR-4720-3p
- hsa-miR-4804-3p
- hsa-miR-519d-3p
- hsa-miR-520a-3p
- hsa-miR-520b-3p
- hsa-miR-520c-3p
- hsa-miR-520d-3p
- hsa-miR-520e-3p
- hsa-miR-520f-3p
- hsa-miR-526b-3p
- hsa-miR-548az-5p
- hsa-miR-548n
- hsa-miR-548t-5p
- hsa-miR-655-3p
- hsa-miR-93-5p
- hsa-miR-941
